Organism: Homo sapiens
Source: miEAA, miRPathDB WikiPathways mature

microRNAs (17):
- hsa-miR-1286
- hsa-miR-19a-3p
- hsa-miR-3140-5p
- hsa-miR-34c-5p
- hsa-miR-4265
- hsa-miR-4296
- hsa-miR-4301
- hsa-miR-4322
- hsa-miR-4468
- hsa-miR-449a
- hsa-miR-449b-5p
- hsa-miR-4708-3p
- hsa-miR-494-3p
- hsa-miR-508-3p
- hsa-miR-548ao-3p
- hsa-miR-6126
- hsa-miR-802

microRNA set: Transcription co-factors SKI and SKIL protein partners
